Organism: Schizosaccharomyces pombe
Source: PomBase single-locus phenotype annotations

Genes whose perturbation gives this phenotype (2):
- erg4 (C-24(28) sterol reductase Erg4): erg4delta (deletion, cell growth assay) PMID:23145048
- erg5 (C-22 sterol desaturase Erg5): erg5delta (deletion, cell growth assay) PMID:23145048

Phenotype: normal growth on pravastatin
A phenotype in which vegetative cell population growth is normal (i.e. indistinguishable from wild type) in a medium containing pravastatin.
Identifier: FYPO:0002329
Synonyms: normal cell population growth in presence of pravastatin; normal cell population growth on pravastatin; normal vegetative cell population growth on pravastatin
Parent terms: is a normal vegetative cell population growth
